Respiratory Failure
Homo sapiens, DisGeNET, all sources

UMLS: C1145670
Class: Disease or Syndrome

Score 0.3 or more (13):
- MECP2 (methyl-CpG binding protein 2)
- MGME1 (mitochondrial genome maintenance exonuclease 1)
- TBCD (tubulin folding cofactor D)
- IGF1R (insulin like growth factor 1 receptor)
- CACNA1S (calcium voltage-gated channel subunit alpha1 S)
- MAPT (microtubule associated protein tau)
- OPRM1 (opioid receptor mu 1)
- PDYN (prodynorphin)
- PLAT (plasminogen activator, tissue type)
- TRH (thyrotropin releasing hormone)
- SLC23A1 (solute carrier family 23 member 1)
- FBLN5 (fibulin 5)
- IFT80 (intraflagellar transport 80)

Score 0.1 to 0.3 (160):
SFTPB, ABCA3, SMN1, SMN2, DMD, NKX2-1, IGHMBP2, FLNA, FUS, SOD1, TTN, MEGF10, ACTA1, BCHE, CRYAB, DCTN1, GLE1, HRAS, LAMA2, LAMC2, SCN4A, TK2, MYOT, SCO2, TARDBP,
SARS2, NAXE, ACVR1, AHCY, ANG, ANXA11, BCS1L, CFAP410, CCNF, CDC6, CHRNA1, CHRNB1, CHRND, CHRNE, COL6A1, COL6A2, COL6A3, COL12A1, COL13A1, COX7B, COX10, COX15, CPT2, CTSD, DAG1,
DAO, EPHA4, ERBB3, ERBB4, GATA2, GLS, HADHA, HADHB, HCCS, HNRNPA1, LAMA3, LAMB3, LRP4, LTBP3, SH2D1A, MTM1, MUSK, NBN, NEB, NDUFB8, NDUFS2, NDUFS4, NEFH, NEK1, NOTCH2,
ORC1, ORC4, PEX6, PFN1, PON1, PON2, PON3, PRPH, PSAP, RAPSN, RYR1, ATXN1, ATXN2, SDHA, SLC6A9, SON, SURF1, TPM3, TUFM, VCP, TAF15, CDC45, SUCLG1, SQSTM1, LARGE1,
VAPB, MATR3, FIG4, TSFM, OPTN, KLHL41, NPC2, POMT1, STAG2, PPARGC1A, EXOSC8, UNC13A, AGTPBP1, BICD2, ORC6, NDUFAF3, CHMP2B, BSCL2, INVS, NFU1, HTRA2, OSTM1, IFT81, TBK1, GMPPB,
POMT2, UBQLN2, ASCC1, GMNN, TREM2, NDUFB11, TMEM70, GLT8D1, LMOD3, INPP5E, FAM20C, TRPV4, FKRP, SLC2A10, CLPB, CDT1, ATAD1, UBE3B, LYRM7, NDUFAF2, SLC25A26, MICOS13, KLHL40, RNF168, IBA57,
C9orf72, AK9, COPD, TSEN54, UNC80, DOK7, AGRN, BOLA3, CHCHD10, RNU4ATAC

Score below 0.1, mostly text-mined (146):
- SFTPC (surfactant protein C)
- CFTR (CF transmembrane conductance regulator)
- CSF2 (colony stimulating factor 2)
- SI (sucrase-isomaltase)
- MGAM (maltase-glucoamylase)
- SELENON (selenoprotein N)
- ALB (albumin)
- CHAT (choline O-acetyltransferase)
- CXCL8 (C-X-C motif chemokine ligand 8)
- ACHE (acetylcholinesterase (Yt blood group))
- ALK (ALK receptor tyrosine kinase)
- CALCA (calcitonin related polypeptide alpha)
- CD40LG (CD40 ligand)
- EGFR (epidermal growth factor receptor)
- FOXF1 (forkhead box F1)
- HMGB1 (high mobility group box 1)
- IGFALS (insulin like growth factor binding protein acid labile subunit)
- STMN1 (stathmin 1)
- SNRPN (small nuclear ribonucleoprotein polypeptide N)
- THBD (thrombomodulin)
- TNF (tumor necrosis factor)
- TTF1 (transcription termination factor 1)
- VAV1 (vav guanine nucleotide exchange factor 1)
- SNURF (SNRPN upstream open reading frame)
- IFIH1 (interferon induced with helicase C domain 1)
- UCN3 (urocortin 3)
- RN7SL263P (RNA, 7SL, cytoplasmic 263, pseudogene)
- ACADVL (acyl-CoA dehydrogenase very long chain)
- ADM (adrenomedullin)
- ADRB2 (adrenoceptor beta 2)
- ANGPT1 (angiopoietin 1)
- ARSA (arylsulfatase A)
- ARSL (arylsulfatase L)
- ATOH1 (atonal bHLH transcription factor 1)
- BDNF (brain derived neurotrophic factor)
- BMI1 (BMI1 proto-oncogene, polycomb ring finger)
- MYRF (myelin regulatory factor)
- CAMP (cathelicidin antimicrobial peptide)
- CAPN3 (calpain 3)
- RUNX2 (RUNX family transcription factor 2)
- CD19 (CD19 molecule)
- CDKN2A (cyclin dependent kinase inhibitor 2A)
- CEBPG (CCAAT enhancer binding protein gamma)
- COMP (cartilage oligomeric matrix protein)
- CRP (C-reactive protein)
- CSF1R (colony stimulating factor 1 receptor)
- ACE (angiotensin I converting enzyme)
- DES (desmin)
- ELN (elastin)
- FBN1 (fibrillin 1)
- FGF1 (fibroblast growth factor 1)
- FGF2 (fibroblast growth factor 2)
- FOXC2 (forkhead box C2)
- FOXM1 (forkhead box M1)
- FLNC (filamin C)
- FN1 (fibronectin 1)
- GAA (alpha glucosidase)
- GCG (glucagon)
- GPT (glutamic--pyruvic transaminase)
- GPX4 (glutathione peroxidase 4)
- GSN (gelsolin)
- HMGA1 (high mobility group AT-hook 1)
- HMOX1 (heme oxygenase 1)
- HOXA5 (homeobox A5)
- NDST1 (N-deacetylase and N-sulfotransferase 1)
- IFNA1 (interferon alpha 1)
- IFNA13 (interferon alpha 13)
- IL1RN (interleukin 1 receptor antagonist)
- IL3 (interleukin 3)
- IL5 (interleukin 5)
- IL6 (interleukin 6)
- ITGAM (integrin subunit alpha M)
- ITGB2 (integrin subunit beta 2)
- MBL2 (mannose binding lectin 2)
- MUC1 (mucin 1, cell surface associated)
- MYOG (myogenin)
- NFE2L2 (NFE2 like bZIP transcription factor 2)
- PAEP (progestagen associated endometrial protein)
- PAM (peptidylglycine alpha-amidating monooxygenase)
- EXOSC9 (exosome component 9)
- POLB (DNA polymerase beta)
- POMC (proopiomelanocortin)
- POR (cytochrome p450 oxidoreductase)
- PREP (prolyl endopeptidase)
- S100A9 (S100 calcium binding protein A9)
- S100B (S100 calcium binding protein B)
- SARS1 (seryl-tRNA synthetase 1)
- SDC1 (syndecan 1)
- SELE (selectin E)
- SFTPD (surfactant protein D)
- SLC18A3 (solute carrier family 18 member A3)
- SOD2 (superoxide dismutase 2)
- TAC1 (tachykinin precursor 1)
- TLR4 (toll like receptor 4)
- TM7SF2 (transmembrane 7 superfamily member 2)
- TPM2 (tropomyosin 2)
- TTR (transthyretin)
- UCHL1 (ubiquitin C-terminal hydrolase L1)
- SCGB1A1 (secretoglobin family 1A member 1)
- VRK1 (VRK serine/threonine kinase 1)
- COLQ (collagen like tail subunit of asymmetric acetylcholinesterase)
- ZPR1 (ZPR1 zinc finger)
- PHOX2B (paired like homeobox 2B)
- PPIG (peptidylprolyl isomerase G)
- TBX4 (T-box transcription factor 4)
- BAG3 (BAG cochaperone 3)
- PHF14 (PHD finger protein 14)
- PPP6R2 (protein phosphatase 6 regulatory subunit 2)
- UBAP2L (ubiquitin associated protein 2 like)
- CDK2AP2 (cyclin dependent kinase 2 associated protein 2)
- WFDC2 (WAP four-disulfide core domain 2)
- CXCL13 (C-X-C motif chemokine ligand 13)
- TXNRD2 (thioredoxin reductase 2)
- PDPN (podoplanin)
- HPSE (heparanase)
- SUB1 (SUB1 regulator of transcription)
- DEPP1 (DEPP autophagy regulator 1)
- RPP14 (ribonuclease P/MRP subunit p14)
- FSTL1 (follistatin like 1)
- TNRC6B (trinucleotide repeat containing adaptor 6B)
- PLA2G15 (phospholipase A2 group XV)
- LRIT1 (leucine rich repeat, Ig-like and transmembrane domains 1)
- PTPN22 (protein tyrosine phosphatase non-receptor type 22)
- GREM1 (gremlin 1, DAN family BMP antagonist)
- EML4 (EMAP like 4)
- LAMTOR2 (late endosomal/lysosomal adaptor, MAPK and MTOR activator 2)
- HIPK2 (homeodomain interacting protein kinase 2)
- SF3B6 (splicing factor 3b subunit 6)
- FEV (FEV transcription factor, ETS family member)
- TRPM4 (transient receptor potential cation channel subfamily M member 4)
- ACSS2 (acyl-CoA synthetase short chain family member 2)
- TNRC6C (trinucleotide repeat containing adaptor 6C)
- PIEZO2 (piezo type mechanosensitive ion channel component 2)
- NABP2 (nucleic acid binding protein 2)
- SLC52A2 (solute carrier family 52 member 2)
- SHCBP1 (SHC binding and spindle associated 1)
- SPSB1 (splA/ryanodine receptor domain and SOCS box containing 1)
- SNX27 (sorting nexin 27)
- ACCS (1-aminocyclopropane-1-carboxylate synthase homolog (inactive))
- HPS4 (HPS4 biogenesis of lysosomal organelles complex 3 subunit 2)
- MARCHF10 (membrane associated ring-CH-type finger 10)
- ASXL1 (ASXL transcriptional regulator 1)
- MIR127 (microRNA 127)
- SFTPA1 (surfactant protein A1)
- MUC5B (mucin 5B, oligomeric mucus/gel-forming)
- H3P8 (H3 histone pseudogene 8)
